# Malignant neoplasm of gallbladder and extrahepatic bile ducts

Organism: Homo sapiens
Source: Enrichr library PheWeb 2019
Set type: genes mapped to variants associated with a trait
Resource: http://pheweb.sph.umich.edu/

Genes (17):
AGBL1, BCAR1, CCND1, CDH13, IFTAP, KAT2B, LPIN1, MAPKBP1, MGA, MMADHC, MNX1, MPHOSPH6, NOM1, PRKCB, SGCZ, SORCS1, TMEM132B
